15150091-Table4
Homo sapiens, Harmonizome dataset GeneSigDB Published Gene Signatures

Study: PMID:15150091
Link: http://genesigdb.org/genesigdb/signaturedetail.jsp?signatureId=15150091-Table4
Set type: PubMedID
Association: gene-PubMedID associations by PubMedID of publication reporting gene signature
Measurement: association by data aggregation

Genes (56):
- ANXA1 (annexin A1)
- TNFAIP6 (TNF alpha induced protein 6)
- PRKAR2B (protein kinase cAMP-dependent type II regulatory subunit beta)
- HLA-DPB1 (major histocompatibility complex, class II, DP beta 1)
- PFN2 (profilin 2)
- CTNNA1 (catenin alpha 1)
- GATA2 (GATA binding protein 2)
- APP (amyloid beta precursor protein)
- FCGRT (Fc gamma receptor and transporter)
- CD99 (CD99 molecule (Xg blood group))
- DPYSL4 (dihydropyrimidinase like 4)
- HSPB2 (heat shock protein family B (small) member 2)
- GATM (glycine amidinotransferase)
- NFIB (nuclear factor I B)
- GAS1 (growth arrest specific 1)
- CKB (creatine kinase B)
- IGFBP2 (insulin like growth factor binding protein 2)
- COL3A1 (collagen type III alpha 1 chain)
- FHL1 (four and a half LIM domains 1)
- TIMP3 (TIMP metallopeptidase inhibitor 3)
- MME (membrane metalloendopeptidase)
- TNNT1 (troponin T1, slow skeletal type)
- APLP1 (amyloid beta precursor like protein 1)
- TLE2 (TLE family member 2, transcriptional corepressor)
- IFI16 (interferon gamma inducible protein 16)
- IGF2 (insulin like growth factor 2)
- ACTA2 (actin alpha 2, smooth muscle)
- DPYSL2 (dihydropyrimidinase like 2)
- GAP43 (growth associated protein 43)
- CCND1 (cyclin D1)
- CAV1 (caveolin 1)
- SFRP1 (secreted frizzled related protein 1)
- CRYAB (crystallin alpha B)
- ELF1 (E74 like ETS transcription factor 1)
- MLLT11 (MLLT11 transcription factor 7 cofactor)
- TUBB4A (tubulin beta 4A class IVa)
- MAP1B (microtubule associated protein 1B)
- CDH2 (cadherin 2)
- MYC (MYC proto-oncogene, bHLH transcription factor)
- TP53I3 (tumor protein p53 inducible protein 3)
- PIM2 (Pim-2 proto-oncogene, serine/threonine kinase)
- ITGA7 (integrin subunit alpha 7)
- PTPRF (protein tyrosine phosphatase receptor type F)
- MT1X (metallothionein 1X)
- IGFBP5 (insulin like growth factor binding protein 5)
- LGALS3BP (galectin 3 binding protein)
- DAPK1 (death associated protein kinase 1)
- KDSR (3-ketodihydrosphingosine reductase)
- PTPN13 (protein tyrosine phosphatase non-receptor type 13)
- CRMP1 (collapsin response mediator protein 1)
- NME1 (NME/NM23 nucleoside diphosphate kinase 1)
- GSTA4 (glutathione S-transferase alpha 4)
- IL4R (interleukin 4 receptor)
- MN1 (MN1 proto-oncogene, transcriptional regulator)
- GYG2 (glycogenin 2)
- SELENBP1 (selenium binding protein 1)
